Carditis
Homo sapiens, Harmonizome dataset DisGeNET Gene-Disease Associations

Link: https://www.disgenet.org/browser/0/1/0/C0869523
Set type: disease
Association: gene-disease associations curated from genetic association studies
Measurement: genetic association by data aggregation from genome-wide association and other genetic association studies

Genes (13):
CRP, DCN, FCN2, IL11, IL1RN, IL6, MBL2, POSTN, SLC22A3, SLC22A4, SLC22A5, TLR2, TNF
